long-chain (3S)-3-hydroxyacyl-CoA dehydrogenase (NAD+) activity
Canis lupus familiaris, Gene Ontology annotations

Catalysis of the reaction: a long-chain (3S)-3-hydroxy fatty acyl-CoA + NAD+ = a long-chain 3-oxo-fatty acyl-CoA + H+ + NADH. A long-chain fatty acid has an aliphatic tail containing 13 to 22 carbons.

Identifier: GO:0016509
Parent terms: is a (3S)-3-hydroxyacyl-CoA dehydrogenase (NAD+) activity
Aspect: molecular function
Evidence codes: IBA biological aspect of ancestor; IEA electronic annotation

Genes annotated directly (1):
- HADHA (hydroxyacyl-CoA dehydrogenase trifunctional multienzyme complex subunit alpha): enables, IEA; IBA
